# Atf1

Organism: Mus musculus
Source: miEAA, NPInter mature

microRNAs (20):
- mmu-miR-1191a
- mmu-miR-132-3p
- mmu-miR-17-3p
- mmu-miR-1b-5p
- mmu-miR-20b-3p
- mmu-miR-212-3p
- mmu-miR-27a-3p
- mmu-miR-27b-3p
- mmu-miR-291a-3p
- mmu-miR-291b-3p
- mmu-miR-295-3p
- mmu-miR-33-3p
- mmu-miR-338-3p
- mmu-miR-361-5p
- mmu-miR-409-3p
- mmu-miR-466g
- mmu-miR-494-3p
- mmu-miR-544-3p
- mmu-miR-673-3p
- mmu-miR-717
